# CBX8

Organism: Homo sapiens
Source: miEAA, TransmiR Transcription factors precursor

microRNAs (5):
- hsa-mir-4485
- hsa-mir-3155a
- hsa-mir-424
- hsa-mir-503
- hsa-mir-596
